PMC6237046-11658 2018 120 MOESM2 ESM.xlsx-Sheet1-Table 3 Up Regulated DEGs Of GSE70604 Associated Study
Homo sapiens, Enrichr library Rummagene signatures

Study: PMC6237046, GSE70604
Set type: gene sets mined from supplementary tables of open-access papers
Resource: https://rummagene.com/

Labelled up (670):
AADAC ABCA12 ABCC12 ACE ACR ADAM15 ADAMTS4 ADGRG4 ADH7 ADM AGAP2 AGRN AGTRAP AHNAK AK4 AK4P3 AKR1B10 AKR1B15 ALDH1A3 ALDH3B2 ALS2CL AMACR ANKRD22 ANKRD35 ANKRD9
ANXA1 ANXA2 ANXA2P2 ANXA3 AOPEP APCDD1 APOL1 APOL2 APOL6 AREG ARG1 ARHGAP32 ARHGAP8 ARHGEF16 ARNT ASAP2 ASAP3 ASGR1 ATF3 ATL1 ATP1B1 ATP1B3 ATP2C2 ATP6V1D AVPI1
B3GNT5 B3GNT9 BAG3 BAIAP2L1 BCAR1 BCL2L2 BCL3 BEX3 BICD2 BMP2 BNC1 BNIPL BPGM BPIFA3 BSPRY BTG3 BUB1B-PAK6 CALML5 CALU CAMK2N2 CAPG CAPNS2 CARD10 CAST CAV1
CAV2 CAVIN1 CBR1 CCDC8 CCL2 CCND1 CD59 CD9 CDA CDAN1 CDC42BPA CDC42BPB CDH1 CDH3 CDKN2A CDKN2B CEBPD CFAP251 CFAP57 CHEK1 CKAP4 CKB CLCA2 CLDN4 CLEC11A
CLEC14A CLIC3 CLTB CNDP1 CNFN CNKSR3 CNN1 CNOT12 COA7 COL10A1 COL11A2 COL16A1 COL1A1 COL1A2 COL3A1 COL5A1 COL5A2 COL5A3 COL6A1 COL6A2 COL6A3 COL7A1 COL8A1 COMT COMTD1
COPZ2 CORO1C CPNE6 CPXM1 CRABP2 CRCT1 CRISPLD2 CRKL CRX CSPG4 CST6 CSTB CTSB CTSL CTSV CTTN CWH43 CXCL17 DCBLD1 DDX3Y DEFB1 DEFB103A DEFB103B DHCR24 DLX5
DMBX1 DMKN DMRT2 DNAH7 DQX1 DSC2 DSC3 DSG1 DSG3 DSP DSTN DUOX1 DUOX2 DUSP1 DUSP14 ECE2 ECM1 EDARADD EEIG2 EFCAB11 EFNA1 EFS EGFR EIF1AX EIF1AY
EIF2AK2 EIF4E2 EIF4EBP1 ELL2 ELOVL4 EMP1 EMP2 ENAH ENO1 EPB41L4B EPCAM EPO EPS8L1 EPS8L2 ERBB2 ERCC6 ESRP1 ESRP2 F12 F3 FABP5 FABP5P3 FAM114A1 FAM174A FAM20A
FAM20C FAM221B FAP FAT1 FAT2 FCHO2 FDXR FERMT1 FGFBP1 FHL2 FJX1 FKBP9 FOS FOXC1 FOXD1 FRMD8 FRMD8P1 FST FSTL5 FUT2 FUT2BP FXYD3 GABRE GALNT18 GAREM1
GFPT2 GGN GIPC1 GJA1 GJB5 GJB6 GJC1 GM2A GNAI1 GNAI3 GOLM1 GPC1 GPR15LG GPR87 GPT GPX8 GREM1 GRHL3 GRIN3A GSDMC GSDME GTF2IRD1 GTPBP1 GUCA1B H2AC20
H2AC21 H2AC7 HBEGF HBQ1 HCAR2 HCAR3 HEPH HIC2 HILPDA HOMER1 HOMER3 HOXA10 HOXC13 HRAS HSBP1 HSPA12B HSPA1B HSPB1 HTRA1 HTRA3 IFI27 IFI27L1 IFI27L2 IFIT1 IFIT1B
IFIT3 IFITM2 IFITM3 IGFBP2 IGFL2 IGFL3 IGFL4 IL17RD IL1A IL20RB IL36G IL36RN ILDR1 INAVA INHBA INSR INTS2 IRX3 ISG15 ITGA2 ITGA3 ITGB4 ITGB5 ITPKC JAG1
JPT1 JUN JUP KATNIP KCNJ15 KCNK1 KCTD1 KCTD15 KIF21A KLHL13 KLK10 KLK5 KLK7 KLK8 KREMEN1 KREMEN2 KRT1 KRT14 KRT16 KRT17 KRT2 KRT23 KRT5 KRT6A KRT6B
KRT6C KRT7 KRT9 KRTAP6-1 KRTAP6-2 KRTAP6-3 KRTDAP LAD1 LAMB1 LCE3A LCE3B LCE3C LCE3D LCE3E LCN2 LDLR LGALS3 LGALS7 LGALS7B LGALSL LGR4 LIF LIMK2 LOX LRRC15
LRRC31 LRRC32 LRRC59 LSR LTBR LY6D LY6G6C LY6K MACROD1 MAFF MAL2 MARVELD1 MATN3 MB MC1R ME1 MED26 MEST METRNL METTL21C MFAP2 MFAP3L MFAP5 MICALL1 MLXIPL
MMP1 MMP11 MMP12 MMP13 MMP14 MMP15 MN1 MNAT1 MNS1 MPZL2 MRPL42 MRPS17 MSH4 MSR1 MSRB1 MT1X MT2A MTHFR MTTP MYO10 MYOF NACC2 NAF1 NANP NAT1
NAT2 NDRG1 NFIL3 NHS NIBAN2 NID2 NLRX1 NMB NPAS3 NQO1 NRGN NTM NWD1 OAS1 OASL OR1L8 OR6K3 OVOL2 P2RY2 P2RY6 P4HA2 PAK6 PAQR5 PC PCDHB14
PDGFA PDPN PDXK PDZD7 PDZK1IP1 PERP PFKFB4 PHLDA1 PHLDA2 PHYHIP PKM PKP1 PKP3 PLA2G2E PLAU PLBD1 PLCB3 PLD1 PLEK2 PLEKHA7 PLEKHN1 PLK2 PLOD2 PLPP2 PLS3
PLXDC2 PLXNA2 PMEPA1 PNPLA1 POMT2 POSTN POU3F3 PPIC PPL PPP1R13L PPP1R14C PPP4R1 PRDM5 PRG2 PRKRIP1 PROK1 PRR15L PRRG4 PRSS41 PRXL2A PSD PSD2 PTGFRN PTHLH PTK6
PTK7 PTPN12 PTPN13 PTPN18 PTPN21 PTPRF PYGB PYGL RAB25 RAB31 RAB38 RAB7B RALA RAPGEFL1 RASEF RBFOX2 RBP4 RGS12 RHBDF1 RIGI RILPL1 RIPK4 RNF39 RPAP2 RTKN
S100A10 S100A11 S100A14 S100A16 S100A2 S100A7 S100A7A S100A7P3 S100A8 S100A9 SAA1 SAA2 SACK1E SACK1F SAR1A SBSN SCEL SCG5 SCNN1A SCNN1B SCO2 SDC1 SDC4 SDCBP2 SDR16C5
SEMA3C SERINC2 SERPINB2 SERPINB3 SERPINB4 SERPINB5 SERPINB7 SERPINE1 SESN3 SFN SFTPD SH3BP4 SHB SIPA1L2 SIX5 SLC10A3 SLC10A5 SLC10A6 SLC16A1 SLC16A3 SLC22A1 SLC24A3 SLC25A10 SLC28A3 SLC2A1
SLC30A1 SLC30A8 SLC31A1 SLC31A2 SLC39A2 SLC44A3 SLC49A4 SLC6A8 SLPI SLURP1 SMIM3 SNCA SNX33 SNX7 SOD2 SORCS2 SORT1 SOWAHC SOX15 SOX4 SOX7 SOX9 SPARC SPATS2L SPHK2
SPINK5 SPINT1 SPP1 SPRR1A SPRR1B SPRR2A SPRR2B SPRR2D SPRR2E SPRR2F SPRR2G SPSB1 SPTSSA SRGAP1 SRPX2 ST14 ST6GALNAC2 ST7 STC1 STEAP1 STEAP1B STEAP3 SULF1 SULF2 SULT2B1
SUN5 SYT4 TACSTD2 TAS2R42 TBC1D2 TCEAL9 TDO2 TEKT1 TERB2 TFAP2A TGFA TGFB3 TGIF1 TGM1 TGM5 THBS2 THBS4 TLCD3A TLR2 TLR3 TM4SF1 TMEM117 TMEM167B TMEM40 TMEM45A
TMEM45B TMEM54 TMEM95 TMEM98 TMPRSS11E TNFAIP6 TNNI1 TNNT1 TP63 TPBG TPD52L1 TREM2 TRIM17 TRIM29 TRIP6 TRPM4 TSKU TSLIG3B TSPAN6 TTLL12 TUBB2A TUSC1 TXNDC17 ULBP1 ULBP2
ULBP3 UPP1 VANGL1 VCAN VDR VKORC1L1 VLDLR VN1R4 VSNL1 WASF1 WDTC1 WFDC3 WFDC5 YAP1 YES1 YWHAG ZKSCAN1 ZNF185 ZNF503 ZNRF4
